Organism: Homo sapiens
Source: HGNC gene groups

H1 (12):
H1-0, H1-1, H1-10, H1-12P, H1-2, H1-3, H1-4, H1-5, H1-6, H1-7, H1-8, H1-9P

H2A (36):
- H2AB1 (H2A.B variant histone 1)
- H2AB2 (H2A.B variant histone 2)
- H2AB3 (H2A.B variant histone 3)
- H2AC1 (H2A clustered histone 1)
- H2AC10P (H2A clustered histone 10, pseudogene)
- H2AC11 (H2A clustered histone 11)
- H2AC12 (H2A clustered histone 12)
- H2AC13 (H2A clustered histone 13)
- H2AC14 (H2A clustered histone 14)
- H2AC15 (H2A clustered histone 15)
- H2AC16 (H2A clustered histone 16)
- H2AC17 (H2A clustered histone 17)
- H2AC18 (H2A clustered histone 18)
- H2AC19 (H2A clustered histone 19)
- H2AC20 (H2A clustered histone 20)
- H2AC21 (H2A clustered histone 21)
- H2AC25 (H2A clustered histone 25)
- H2AC2P (H2A clustered histone 2, pseudogene)
- H2AC3P (H2A clustered histone 3, pseudogene)
- H2AC4 (H2A clustered histone 4)
- H2AC5P (H2A clustered histone 5, pseudogene)
- H2AC6 (H2A clustered histone 6)
- H2AC7 (H2A clustered histone 7)
- H2AC8 (H2A clustered histone 8)
- H2AC9P (H2A clustered histone 9, pseudogene)
- H2AJ (H2A.J histone)
- H2AL1MP (H2A.L variant histone 1M, pseudogene)
- H2AL1Q (H2A.L variant histone 1Q)
- H2AL3 (H2A.L variant histone 3)
- H2AP (H2A.P histone)
- H2AQ1P (H2A.Q variant histone 1, pseudogene)
- H2AX (H2A.X variant histone)
- H2AZ1 (H2A.Z variant histone 1)
- H2AZ2 (H2A.Z variant histone 2)
- MACROH2A1 (macroH2A.1 histone)
- MACROH2A2 (macroH2A.2 histone)

H2B (31):
- H2BC1 (H2B clustered histone 1)
- H2BC10 (H2B clustered histone 10)
- H2BC11 (H2B clustered histone 11)
- H2BC12 (H2B clustered histone 12)
- H2BC12L (H2B clustered histone 12 like)
- H2BC13 (H2B clustered histone 13)
- H2BC14 (H2B clustered histone 14)
- H2BC15 (H2B clustered histone 15)
- H2BC16P (H2B clustered histone 16, pseudogene)
- H2BC17 (H2B clustered histone 17)
- H2BC18 (H2B clustered histone 18)
- H2BC19P (H2B clustered histone 19, pseudogene)
- H2BC20P (H2B clustered histone 20, pseudogene)
- H2BC21 (H2B clustered histone 21)
- H2BC26 (H2B clustered histone 26)
- H2BC27P (H2B clustered histone 27, pseudogene)
- H2BC2P (H2B clustered histone 2, pseudogene)
- H2BC3 (H2B clustered histone 3)
- H2BC4 (H2B clustered histone 4)
- H2BC5 (H2B clustered histone 5)
- H2BC6 (H2B clustered histone 6)
- H2BC7 (H2B clustered histone 7)
- H2BC8 (H2B clustered histone 8)
- H2BC9 (H2B clustered histone 9)
- H2BK1 (H2B.K variant histone 1)
- H2BL1P (H2B.L histone variant 1, pseudogene)
- H2BN1 (H2B.N variant histone 1)
- H2BW1 (H2B.W histone 1)
- H2BW2 (H2B.W histone 2)
- H2BW3P (H2B.W histone 3, pseudogene)
- H2BW4P (H2B.W histone 4, pseudogene)

H3 (23):
H3C9P, CENPA, H3C13, H3C11, H3C7, H3Y1, H3C14, H3-7, H3C1, H3C6, H3C15, H3-3A, H3-5, H3C2, H3C8, H3-4, H3Y2, H3C4, H3C10, H3C3, H3C12, H3C5P, H3-3B

H4 (16):
- H4C1 (H4 clustered histone 1)
- H4C10P (H4 clustered histone 10, pseudogene)
- H4C11 (H4 clustered histone 11)
- H4C12 (H4 clustered histone 12)
- H4C13 (H4 clustered histone 13)
- H4C14 (H4 clustered histone 14)
- H4C15 (H4 clustered histone 15)
- H4C16 (H4 histone 16)
- H4C2 (H4 clustered histone 2)
- H4C3 (H4 clustered histone 3)
- H4C4 (H4 clustered histone 4)
- H4C5 (H4 clustered histone 5)
- H4C6 (H4 clustered histone 6)
- H4C7 (H4 clustered histone 7)
- H4C8 (H4 clustered histone 8)
- H4C9 (H4 clustered histone 9)

Gene group: Histones
In biology, histones are highly alkaline proteins found in eukaryotic cell nuclei that package and order the DNA into structural units called nucleosomes. They are the chief protein components of chromatin, acting as spools around which DNA winds, and play a role in gene regulation. Without histones, the unwound DNA in chromosomes would be very long (a length to width ratio of more than 10 million to 1 in human DNA). For example, each human cell has about 1.8 meters of DNA, (~6 ft) but wound on the histones it has about 90 micrometers (0.09 mm) of chromatin, which, when duplicated and condensed during mitosis, result in about 120 micrometers of chromosomes. References: PMID:36180920.
Identifier: HGNC group 864
Child terms with annotated genes: H1 histones (H1) (12); H2A histones (H2A) (36); H2B histones (H2B) (31); H3 histones (H3) (23); H4 histones (H4) (16)
